# primary coenzyme Q10 deficiency 9

Organism: Saccharomyces cerevisiae S288C
Source: Alliance of Genome Resources disease annotations
Evidence codes: IEA electronic annotation

A coenzyme Q10 deficiency disease characterized by onset in the first decade of life of cerebellar ataxia associated with cerebellar atrophy that has material basis in mutation homozygous or compound heterozygous in the COQ5 gene on chromosome 12q24.31.

Associated genes (1):
- COQ5 (2-hexaprenyl-6-methoxy-1,4-benzoquinone methyltransferase): implicated via orthology, IEA based on COQ5 (Hsa)

Identifier: DOID:0112138
Synonyms: COQ10D9
Parent terms: is a coenzyme Q10 deficiency disease; is a autosomal recessive disease
